18245496-SuppTable2
Homo sapiens, Harmonizome dataset GeneSigDB Published Gene Signatures

Study: PMID:18245496
Link: http://genesigdb.org/genesigdb/signaturedetail.jsp?signatureId=18245496-SuppTable2
Set type: PubMedID
Association: gene-PubMedID associations by PubMedID of publication reporting gene signature
Measurement: association by data aggregation

Genes (399):
ADA2, ADAM28, ADAMDEC1, ADAMTS1, ADCY7, ADGRE5, ADGRG2, ADI1, ADRA2C, ADRB1, AHNAK2, ALOX5AP, AMFR, ANPEP, APOBEC3G, APOE, APOL1, APOL6, APOLD1, ARHGAP15, ARHGAP25, ARL17A, ARL4C, BCL11B, BCL2A1,
BTN3A1, BTN3A2, C1orf54, C1QA, C1QB, C5AR1, CBR4, CCL19, CCL4, CCL5, CCL8, CCN4, CCND1, CCR5, CCR7, CD1C, CD1E, CD2, CD207, CD28, CD37, CD3D, CD48, CD52, CD53,
CD69, CD83, CD86, CD8A, CD93, CDC7, CDH2, CDR2L, CEBPD, CELF1, CELF2, CHKA, CHRDL1, CKMT1A, CLDN5, CLEC4A, CLIC2, CLU, CMAHP, CNN1, COL21A1, CORO1A, COTL1, CPM, CPZ,
CREM, CROCCP2, CRYBB2, CSF2RB, CSGALNACT1, CTNNB1, CTSC, CTSS, CXCL11, CXCL9, CXCR4, CYTIP, DDX60, DHFR, DLC1, DNAJC15, DNASE1L3, DOCK10, DPYSL4, DUSP2, ECHDC3, EDNRA, EFL1, EIF1AX, EIF2AK1,
EIF2S1, EIF2S3, ELOVL2, ELOVL6, ELP5, EMC3, ENOSF1, ENPP4, EOGT, ERAP1, ETS2, EVI2A, EVI2B, FAM20B, FBN1, FBN2, FCER1G, FCGR2B, FCMR, FGL2, FLI1, FMO2, FRK, FYB1, FYN,
GADD45G, GBP1, GIMAP6, GLIPR1, GLRX, GLTP, GMFG, GNG11, GPATCH2, GPM6A, GPR171, GPR18, GPR183, GPR65, GPRC5B, GSTM3, GTF2F1, GUSBP3, GZMA, GZMK, HCLS1, HERC2P9, HERC5, HERC6, HLA-B,
HLA-C, HLA-DPB1, HLA-DQA1, HLA-DQA2, HLA-DQB1, HLA-DRA, HLA-DRB1, HLA-DRB5, HLA-E, HLA-F, HLA-G, HLA-J, HMGCS2, HS3ST2, HS3ST3A1, HSPB8, HYMAI, ICAM2, IDO1, IFI16, IFI27, IFI44, IFI44L, IFI6, IFIT1,
IFIT3, IFITM1, IFITM2, IFITM3, IFNG, IGHA1, IGHGP, IGHM, IGHV3-21, IGHV3-9, IGKC, IGKV1-13, IGKV1-37, IGKV3-20, IGLC2, IGLJ3, IGLL3P, IGLL5, IL10RA, IL15, IL16, IL1R2, IL20RA, IL23A, IL2RG,
IL7R, INHBB, INO80B, IRF1, IRF8, IRF9, IRS2, ISG15, ISG20, ITGA4, ITGAL, ITGB2, ITGB3BP, ITIH5, ITK, JCAD, JCHAIN, KLHDC10, LAMP3, LAPTM5, LCK, LCP2, LGALS8, LILRB2, LIMCH1,
LRRC37A, LSP1, LY96, LYZ, MAP4K1, MAPK8, MARK1, MCUB, MEST, MICAL1, MIR650, MMP19, MMP9, MRC1, MS4A1, MS4A4A, MTMR2, MX1, MX2, MXRA7, MYB, MYBL1, NAIP, NARS2, NAT1,
NBR2, NCKAP1L, NFASC, NFIL3, NID1, NKG7, NLRP1, NPEPPS, NQO1, NR4A2, NR4A3, OAS2, OBSCN, OCLN, OLFML2A, OPTN, P2RY14, PARP12, PATZ1, PCGF3, PCLO, PDE3B, PDHA1, PDK4, PDLIM3,
PDZRN4, PECAM1, PEX14, PI15, PIK3CA, PIM2, PKIA, PLAC8, PLCL1, PLEK, PLEKHO2, PLG, PLGLB2, PLOD2, PLTP, PMS2CL, POU2AF1, PPARGC1A, PRF1, PRIM2, PRKG2, PSMB8, PSMB9, PSPH, PTGDS,
PTK7, PTPN22, PTPN7, PTPRC, PVRIG, PYGL, RAB3GAP1, RABEP1, RABIF, RAMP3, RASA4, RASGRP1, RASGRP3, RBM3, RETREG1, RGS1, RGS16, RHOD, RNASE1, RNASE6, RPL37A, RSAD2, RTN1, RUNX3, SAMSN1,
SCCPDH, SCGB1A1, SECTM1, SELE, SELL, SELP, SEPTIN11, SEPTIN6, SERF1A, SERHL2, SERPINB9, SF1, SFTPA2, SLA, SLAMF1, SLC29A2, SLC35E2A, SLC39A4, SLC7A5, SLFN12, SOCS1, SOS1, SOX17, SOX5, SRD5A3,
SRGN, ST20, STAP1, STAT1, STK17B, STOM, STYXL1, SYNDIG1, SYT11, TAP1, TAP2, TAPBPL, TCEAL2, TCIM, TFEC, THBD, THEMIS2, TLE1, TLE4, TMEM158, TMEM35A, TMX4, TP53TG3B, TRAT1, TRBC2,
TRIM2, TSGA10, TYMP, TYMS, UBE2L6, UCP2, UPK3BL1, USP6, VANGL1, VPS53, VSIG4, WIPF1, WNT2B, XAF1, ZAP70, ZC2HC1A, ZDHHC8BP, ZMYND8, ZNF322P1, ZNF37BP, ZNF443, ZNF467, ZNF606, ZNF654
